Organism: Rattus norvegicus
Source: miEAA, miRTarBase mature

microRNAs (1):
rno-miR-193a-3p

microRNA set: ING5
